enterochelin esterase activity
Pseudomonas aeruginosa PAO1, Gene Ontology annotations

Catalysis of the reaction: enterobactin + 3 H2O = 3 N-23-dihydroxybenzoyl-L-serine + 3 H+.

Identifier: GO:0008849
Synonyms: enterobactin esterase activity
Parent terms: is a hydrolase activity, acting on ester bonds
Aspect: molecular function
Evidence codes: IEA electronic annotation

Genes annotated directly (1):
- PA2452: enables, IEA
